Organism: Homo sapiens
Source: miEAA, GO Annotations indirect mature

microRNAs (17):
- hsa-miR-106b-5p
- hsa-miR-3689d
- hsa-miR-377-5p
- hsa-miR-455-3p
- hsa-miR-5008-3p
- hsa-miR-6086
- hsa-miR-6134
- hsa-miR-6499-3p
- hsa-miR-6516-5p
- hsa-miR-665
- hsa-miR-6737-3p
- hsa-miR-6807-5p
- hsa-miR-6840-3p
- hsa-miR-6851-5p
- hsa-miR-6880-5p
- hsa-miR-7157-3p
- hsa-miR-7847-3p

microRNA set: adenylate cyclase-inhibiting opioid receptor signaling pathway (GO:0031635)
